Organism: Aspergillus nidulans FGSC A4
Source: Gene Ontology annotations
Aspect: molecular function
Evidence codes: IBA biological aspect of ancestor

Genes annotated directly (1):
- ANIA_05167 (vWFA and PH domain-containing RING finger protein): enables, IBA

Further genes annotated to more specific terms (1):
cch1

GO term: voltage-gated calcium channel activity
Enables the transmembrane transfer of a calcium ion by a voltage-gated channel. A voltage-gated channel is a channel whose open state is dependent on the voltage across the membrane in which it is embedded.
Identifier: GO:0005245
Synonyms: depolarization-activated voltage gated calcium channel activity; depolarization-activated voltage-gated calcium channel; depolarization-activated voltage-gated calcium channel activity; voltage gated calcium channel activity; voltage-dependent calcium channel activity; voltage-gated calcium ion channel activity
Parent terms: is a calcium channel activity; is a voltage-gated monoatomic cation channel activity
Child terms with annotated genes: high voltage-gated calcium channel activity (1)
